# cataract 14 multiple types

Organism: Danio rerio
Source: Alliance of Genome Resources disease annotations
Evidence codes: IEA electronic annotation

A cataract that has material basis in heterozygous mutation in the gene encoding gap junction protein alpha-3 (GJA3) on chromosome 13q12.

Associated genes (1):
- gja3 (gap junction protein, alpha 3): implicated via orthology, IEA based on GJA3 (Hsa), Gja3 (Mmu)

Identifier: DOID:0110253
Synonyms: CAE3; CTRCT14; GJA3-RELATED DISORDER
Parent terms: is a autosomal dominant disease; is a cataract
